# Mitofusin family (MFN)

Organism: Homo sapiens
Source: HGNC gene groups

References: PMID:11950885, PMID:16574259.

Members (2):
- MFN1 (mitofusin 1)
- MFN2 (mitofusin 2)

Identifier: HGNC group 2265
Parent terms: subgroup of Dynamin superfamily
